# SOX11 (SRY-box transcription factor 11)

Organism: Homo sapiens
Source: ChIP-Atlas target genes
Method: ChIP-seq peaks within 5 kb of the transcription start site, averaged over public experiments; at most 1,000 genes are listed

Genes ranked by mean peak score (42):
- RB1 (RB transcriptional corepressor 1)
- C1orf198 (chromosome 1 open reading frame 198)
- MAMDC2 (MAM domain containing 2)
- ZNF565 (zinc finger protein 565)
- ZNF146 (zinc finger protein 146)
- SETMAR (SET and mariner transposase domain methyltransferase)
- ZNF3 (zinc finger protein 3)
- NGB (neuroglobin)
- CEP41 (centrosomal protein 41)
- SFPQ (splicing factor proline and glutamine rich)
- MATN4 (matrilin 4)
- ERRFI1 (ERBB receptor feedback inhibitor 1)
- RBMX (RNA binding motif protein X-linked)
- RGPD2 (RANBP2 like and GRIP domain containing 2)
- RGPD1 (RANBP2 like and GRIP domain containing 1)
- SKIDA1 (SKI/DACH domain containing 1)
- DUX4 (double homeobox 4)
- C16orf89 (chromosome 16 open reading frame 89)
- TMEM216 (transmembrane protein 216)
- SCML1 (Scm polycomb group protein like 1)
- GPM6A (glycoprotein M6A)
- TRMT2A (tRNA methyltransferase 2A)
- RANBP1 (RAN binding protein 1)
- ZC3H4 (zinc finger CCCH-type containing 4)
- RNF44 (ring finger protein 44)
- PLEKHG4B (pleckstrin homology and RhoGEF domain containing G4B)
- DNAH1 (dynein axonemal heavy chain 1)
- MTRNR2L2 (MT-RNR2 like 2 (pseudogene))
- MSH3 (mutS homolog 3)
- DHFR (dihydrofolate reductase)
- OR2T1 (olfactory receptor family 2 subfamily T member 1)
- PTMA (prothymosin alpha)
- MTRNR2L8 (MT-RNR2 like 8 (pseudogene))
- OSGEP (O-sialoglycoprotein endopeptidase)
- APEX1 (apurinic/apyrimidinic endodeoxyribonuclease 1)
- GTF2IRD1 (GTF2I repeat domain containing 1)
- MUS81 (MUS81 structure-specific endonuclease subunit)
- CFL1 (cofilin 1)
- TANK (TRAF family member associated NFKB activator)
- PAX5 (paired box 5)
- ATF3 (activating transcription factor 3)
- WNT4 (Wnt family member 4)
